Organism: Homo sapiens
Source: miEAA, miRBase Seed family mature

microRNAs (1):
- hsa-miR-4433b-3p

microRNA set: AGGAGUG
